acrosome reaction (GO:0007340)
Homo sapiens, miEAA, GO Annotations indirect mature

microRNAs (137):
- hsa-miR-1193
- hsa-miR-1206
- hsa-miR-124-3p
- hsa-miR-1247-3p
- hsa-miR-1261
- hsa-miR-1277-5p
- hsa-miR-128-3p
- hsa-miR-1285-3p
- hsa-miR-1296-5p
- hsa-miR-1301-3p
- hsa-miR-132-3p
- hsa-miR-1323
- hsa-miR-140-3p
- hsa-miR-142-3p
- hsa-miR-148a-5p
- hsa-miR-181a-5p
- hsa-miR-181b-5p
- hsa-miR-181c-5p
- hsa-miR-181d-5p
- hsa-miR-185-5p
- hsa-miR-186-5p
- hsa-miR-1908-5p
- hsa-miR-190a-3p
- hsa-miR-196a-3p
- hsa-miR-200a-5p
- hsa-miR-200b-5p
- hsa-miR-204-5p
- hsa-miR-205-5p
- hsa-miR-211-3p
- hsa-miR-211-5p
- hsa-miR-2116-5p
- hsa-miR-218-1-3p
- hsa-miR-2276-5p
- hsa-miR-2355-5p
- hsa-miR-25-3p
- hsa-miR-26b-5p
- hsa-miR-297
- hsa-miR-3129-3p
- hsa-miR-3133
- hsa-miR-3134
- hsa-miR-3160-3p
- hsa-miR-3183
- hsa-miR-3187-5p
- hsa-miR-3190-5p
- hsa-miR-32-5p
- hsa-miR-3200-3p
- hsa-miR-329-3p
- hsa-miR-335-5p
- hsa-miR-362-3p
- hsa-miR-363-3p
- hsa-miR-367-3p
- hsa-miR-371a-5p
- hsa-miR-371b-5p
- hsa-miR-372-5p
- hsa-miR-373-5p
- hsa-miR-377-5p
- hsa-miR-3924
- hsa-miR-3937
- hsa-miR-3941
- hsa-miR-4252
- hsa-miR-4270
- hsa-miR-4280
- hsa-miR-4306
- hsa-miR-432-3p
- hsa-miR-4435
- hsa-miR-4441
- hsa-miR-4457
- hsa-miR-4464
- hsa-miR-4487
- hsa-miR-4524a-3p
- hsa-miR-4534
- hsa-miR-455-3p
- hsa-miR-4644
- hsa-miR-4670-3p
- hsa-miR-4699-3p
- hsa-miR-4723-3p
- hsa-miR-4748
- hsa-miR-4755-5p
- hsa-miR-4762-5p
- hsa-miR-4793-3p
- hsa-miR-485-3p
- hsa-miR-494-3p
- hsa-miR-5006-3p
- hsa-miR-5007-3p
- hsa-miR-5011-5p
- hsa-miR-504-5p
- hsa-miR-5088-3p
- hsa-miR-510-3p
- hsa-miR-513c-5p
- hsa-miR-514b-5p
- hsa-miR-5189-5p
- hsa-miR-5196-3p
- hsa-miR-539-3p
- hsa-miR-548o-3p
- hsa-miR-558
- hsa-miR-5583-5p
- hsa-miR-5584-3p
- hsa-miR-567
- hsa-miR-603
- hsa-miR-6072
- hsa-miR-6073
- hsa-miR-6086
- hsa-miR-6089
- hsa-miR-612
- hsa-miR-616-5p
- hsa-miR-623
- hsa-miR-624-3p
- hsa-miR-642a-5p
- hsa-miR-6499-3p
- hsa-miR-6512-3p
- hsa-miR-6516-5p
- hsa-miR-663a
- hsa-miR-670-3p
- hsa-miR-6720-5p
- hsa-miR-6754-5p
- hsa-miR-6769b-3p
- hsa-miR-6787-5p
- hsa-miR-6809-5p
- hsa-miR-6838-3p
- hsa-miR-6849-3p
- hsa-miR-6853-3p
- hsa-miR-6860
- hsa-miR-6891-3p
- hsa-miR-6892-3p
- hsa-miR-711
- hsa-miR-7110-3p
- hsa-miR-766-3p
- hsa-miR-7703
- hsa-miR-7849-3p
- hsa-miR-7852-3p
- hsa-miR-8082
- hsa-miR-8485
- hsa-miR-877-5p
- hsa-miR-888-5p
- hsa-miR-92a-3p
- hsa-miR-92b-3p
- hsa-miR-939-3p
